Organism: Mus musculus
Source: Mouse Genome Informatics, Mammalian Phenotype annotations of single-gene genotypes

Genes whose perturbation gives this phenotype (7):
- Arhgef11 (Rho guanine nucleotide exchange factor 11): Arhgef11<tm1.1Mak>/Arhgef11<tm1.1Mak> PMID:26512886
- Bscl2 (BSCL2 lipid droplet biogenesis associated, seipin): Bscl2<tm1.2Gliu>/Bscl2<tm1.2Gliu> PMID:21551454
- Ffar4 (free fatty acid receptor 4): Ffar4<tm1(KOMP)Vlcg>/Ffar4<tm1(KOMP)Vlcg> PMID:27853148
- Ifrd1 (interferon-related developmental regulator 1): Ifrd1<tm1Lah>/Ifrd1<tm1Lah> PMID:37603466
- Ifrd2 (interferon-related developmental regulator 2): Ifrd2<tm1.1Lah>/Ifrd2<tm1.1Lah> PMID:37603466
- Insig1 (insulin induced gene 1): Insig1<tm1.1Aztc>/Insig1<tm1.1Aztc> PMID:23919961
- Prdx3 (peroxiredoxin 3): Prdx3<tm1Hjha>/Prdx3<tm1Hjha> PMID:21902452

Phenotype: abnormal white fat cell differentation
abnormal or arrest of differentiation of fat cells with light coloration and few mitochondria; these contain a scant ring of cytoplasm surrounding a single large lipid droplet or vacuole
Identifier: MP:0011169
Synonyms: abnormal white adipocyte differentiation; abnormal white lipocyte differentiation
Parent terms: is a abnormal white fat cell morphology; is a abnormal fat cell differentiation
